WRKY25 (AT2G30250) (part 2 of 2)
Arabidopsis thaliana, AGRIS AtRegNet

DAP-seq targets, PMID 27203113, continued:
MAPKKK14, PAT1, AT3G13500, AT1G45140, AT4G29750, AT1G65080, AT4G02300, AT2G02960, AT2G28690, ABIL1, AT2G19180, ICK1, AT2G45850, AT5G57970, AT3G04500, AT1G75810, AT5G21090, AT3G11960, DIN9, ABI1, AT5G48440, ERD7, ZAR1, AT2G23710, AT3G59570,
PMSR2, PPI2, AT5G43410, AT3G22920, PDE337, RR2, RHM3, ERO2, AT1G63080, AT4G09950, AT1G45760, AT2G28810, ATM2, AT3G23171, ABCC1, CYCD2;1, AT2G24030, CRF2, AT5G48730, IPS1, RGXT2, KOR2, BEH1, AT1G60380, ACA11,
AT1G19380, AT1G52780, AT1G25390, ENP, MAKR1, AT4G24310, AT3G21080, RMR1, AT2G02515, UBP20, AT3G01960, AT2G03020, AT3G18560, AT4G08230, AT2G34740, AT3G55350, AT2G18970, PEPR1, AT5G41420, AT5G40981, AT4G39580, WAG2, NAC6, AT4G11580, AT3G55790,
GAD2, DELTA-OAT, AT5G65650, AT2G28060, AT1G76970, MYB62, PAB3, AT2G28510, AT4G08450, AT5G24680, KTF1, ABCG34, AT3G47910, GLR2.5, SRO5, ROT3, PHB3, AT4G33830, NLA, AT4G24175, AT3G53600, NS1, ACD5, MED10A, AT3G62570,
AT5G15000, AT4G17610, AT1G09400, ELF4-L4, AT1G63480, AT2G03470, AT1G35700, AT4G14610, AT3G48205, LUH, AT5G39535, LOG5, AT5G45240, AT1G31274, AT2G44780, AT1G06700, EXO70B2, ANAC026, AT1G43030, ATP-PRT1, AT3G29680, AT2G28920, AT5G45350, AT1G49800, DAR3,
AT5G23850, AT3G52470, AT3G05340, AT4G28030, AT3G48960, AT5G16120, LTI65, AT1G78530, AT1G12010, AT5G29060, CYP81D8, ZAT11, AT2G03510, AT1G57670, AT1G78840, AT1G70590, AT1G67328, AT2G39920, AT3G20980, AT1G10455, AT1G33740, AT4G25692, RGXT3, LSF1, SHP1,
AT3G13594, IAA28, AT5G41290, AT4G04960, APX6, AT5G55530, CYP86A7, ckl4, AT5G19700, AT5G27760, AT3G56320, AT3G51350, AT1G53200, OASA1, GulLO2, AT5G67200, AT1G58225, AT1G44020, AT1G10417, AT3G48710, AT1G34750, AT1G53380, MES15, AT4G37900, MYB13,
QWRF2, AT3G62140, CSLD2, YLS7, AT5G08670, PTI1-4, CRCK3, AT1G20816, AT3G06220, AT4G19220, AT5G04690, AT1G31355, AT2G29790, AT1G27990, AT1G34470, AT2G18480, AT4G18650, AT1G32780, AT5G58530, GLIP2, ABCE3, BIO1, AT5G37610, ATMND1, PRP40B,
CPK23, AT5G54148, AT1G67620, AT1G05450, AT1G07650, AT4G27250, AT3G59765, BIN2, AT3G16510, AT5G58720, AT2G38255, MIR780, GC6, AT3G29120, CAD1, PK3, AT5G14210, AT1G01471, AT1G26380, LCR38, AT4G08953, KRP6, HMA2, CRK26, AL4,
HB-2, AT5G38340, MYB112, AT3G56610, AT1G63130, HERK2, IAMT1, RLP23, BGAL17, AT5G52030, AT3G19430, EFR, AT3G49305, AT1G67270, AT4G16380, ABCG16, AT2G23200, HWI1, AT4G34770, AT2G17590, MTM2, RAV2, CK1, AT4G17915, Cand1,
NIA1, AT4G16630, SPHK2, TAF6B, AT3G51330, AT1G26690, 4CL1, RK1, AT3G07500, AT1G05540, TIM23-3, AT2G44290, iPGAM2, AT1G70420, AT1G28790, AT1G57906, AT2G31800, P5CS2, AT5G20852, CBL9, AT5G51220, AT3G44220, WNK2, SGT1A, AT1G02990,
SYP121, AT1G77780, AT5G50805, AT5G02920, AT5G36925, AT3G52920, AT2G39950, AT3G62000, SPT, AT5G38212, AT3G60270, MYB83, ACD6, AT3G29785, DWF1, AT4G04320, AT4G39420, AT4G39840, AT3G57350, NDT1, AT5G48900, HAI1, MIR165b, GTB1, CLE12,
RLP50, AT2G19160, LOG6, AT1G67880, AT2G31990, AT1G46552, AT5G19670, AT1G35840, GT18, AT3G63095, AT2G35208, AT5G35960, AT2G18010, AT1G23350, WAVH1, TPP2, AT3G48237, AT5G38440, PAP5, D27, AT4G03130, BZIP17, CHX16, AT2G05133, AT3G48440,
AT5G11090, AT5G23460, AT1G53163, AT5G11850, ABCG41, AT5G03490, AT3G47610, AT4G14740, AT3G54790, AT4G15755, AT2G30820, ERD5, AT1G78995, GATL5, NANA, ATTPPA, AT3G51340, AT5G23520, AT4G04730, AT1G05136, AT1G72430, AT5G53070, AT5G27238, DME, IDD5,
AT3G60420, AT1G66910, AT4G03824, NDPK1, SPT42, AT5G54870, EDA34, DMS3, PMEPCRF, TBL32, FUS12, TLP7, AT5G46871, COL9, AT3G44261, AT5G07980, AT3G52800, AT2G42060, RLP5, AGC2-1, AT4G23970, AT1G10340, AT3G59620, ATL5, AT2G05803,
CSLA02, UGT74D1, PLL3, AT1G56140, NAC044, AT1G06923, AT5G46195, AT5G28823, CHX17, KUP6, AT1G33200, AT4G28340, AT1G04501, CYP78A10, AT1G02610, MIR863, GolS2, AT5G51270, AT4G11930, AT4G01890, AT2G14635, AT1G74750, AT4G14251, AT5G62420, AT1G55690,
AT3G29170, GAPCP-2, AT5G28300, AT3G50160, AT3G01380, AT5G37478, AT5G23430, AT4G36500, AT5G47020, AT4G24970, AT1G45229, AT3G01930, AT5G40460, AT3G30300, AMP1, AT3G18930, AT2G12680, AT5G43910, AT5G18610, AT5G05598, AT3G42100, AT3G11810, AT2G38240, AT4G19360, AT5G47740,
ORC1B, AT4G09420, AT2G39518, TIM, AT4G23364, DCL4, FMO GS-OX3, AT3G59300, AT5G63200, ATBCAT-5, ABCB20, WIP4, AAP5, TCX2, AT4G28080, AT1G01080, AT3G44850, ORP2A, MYB58, VSR6, ESP, ATRX, ATARD2, AT2G40820, PP2-A14,
CYP71B3, AT3G22072, PSKR2, CKX6, AT2G31670, AT3G51950, AT3G27210, DRB5, AT5G66820, AT3G50764, AT1G72700, AT1G47940, ATK5, AT4G15975, VHA-A, CLE27, bZIP43, ACX1, AT5G49525, WRKY62, AT5G09290, AT4G33400, AT1G68340, AT3G25130, FUS3,
AT5G25930, AT4G09870, WCRKC1, AT3G24530, GAD4, ERF-1, SULTR2;1, EXL6, ATHAL3B, AT5G25860, AT1G04330, AT5G47225, AT3G02900, HIR2, AT1G05675, AT2G33847, CYP735A2, AT2G32470, AT1G66880, AT1G33440, AT1G26900, AT3G44980, PGIP1, AT5G38905, NCED5,
AT1G22800, AT5G39020, AT4G08455, AT3G22520, AT5G52970, AT1G26610, ETT, CBL7, AT1G49980, AT5G08180, AT5G19300, MYB78, AT4G15545, AT3G45200, AT2G38870, BZIP28, AT1G51860, UMAMIT13, IDD4, GAD, AT1G60970, AT4G09780, AT1G80831, RAP2.10, EDA8,
PAP9, VRN1, AT1G49000, ROPGEF1, AT4G33760, LCR12, AT3G48490, AT2G05050, AT2G20100, AT1G12190, STP1, NHL8, ACS2, AT3G03828, RPS4, HTA11, AT5G14940, AT5G44150, HTA6, AT3G16565, AT5G51590, BRU6, AT5G18840, ROPGEF4, XYL1,
SNAP33, RLK, AT5G04970, AT5G56350, AT3G14880, EMB3142, AT2G26240, AT5G28580, CYP705A9, ARFB1A, KCS3, CYP705A18, AT1G53610, AT5G42740, DDB1A, AT4G08490, NRPB2, SHV3, AT5G03377, AT3G58330, MAP18, AT4G36945, AT2G36632, AT5G04045, AT1G76660,
CPFTSY, PRR1, AT2G25070, AT4G39270, AT1G74450, TLP1, AT2G33255, RLP2, AT5G51780, AT5G27095, EXO70E2, AT1G56415, AT1G30700, SYP122, AT5G18310, AT3G53080, AT1G03030, HXK2, AT1G53330, LCR27, AT5G35540, AT5G11220, AT4G14370, AT1G33610, AT1G31130,
AT4G32375, ADS2, NIMIN1, AT3G25600, AT4G24090, AT1G47950, CDS2, AT1G30940, I-2, AT3G25099, RRA3, AT5G61470, AT1G36650, AT4G37022, ABCB12, HSI2, AT5G48605, AT5G58610, GRP2B, BLH11, GSTU18, AT5G53830, TIR1, AT5G38197, RKD3,
AT1G07580, AT5G38310, AT3G22510, AT2G39160, RTFL1, EXPA14, AT3G50340, AT4G10530, AT5G48540, AT4G20930, AT1G14260, AT2G40920, AT1G14455, AT3G57730, ACR11, WRKY72, AT3G43715, RPS14, AT3G62180, Pol{lambda}, LUL4, TOR, AT4G40070, AT1G11608, PSAD-2,
DEL1, AT5G66600, AT3G50280, AT3G15650, AT2G14661, AT3G61610, AT5G48680, PAP1, RK3, AT1G28307, AT1G21200, AT1G11300, AT2G33140, SPDS3, AT1G19240, AT5G32450, AT5G08540, NUDX27, HB-7, AT4G05040, AT3G57100, AT3G50170, LECRKA4.3, CLE14, AT4G18180,
PG2, SD1-29, ATG8H, MOR1, UBP1B, AT2G31345, AT5G63500, AT2G34510, AT5G11360, AT5G05140, AT3G55860, AGP6, AT2G46550, ACT8, AT1G80400, AT4G32360, GSTU11, AT3G25400, RGL2, AT3G58610, MIR845a, PGP1, WRKY7, AT3G27360, AT5G40590,
AT2G28755, ELF4, AGL97, DLAH, AT1G64385, CAS1, NAC103, IWS1, AT1G23037, AT3G60480, EHD2, AT4G09300, AT1G10745, KCS1, AT3G07260, NSI, AT5G46013, AT5G13250, LHT1, AT1G48730, AT5G60310, TOPP1, AT1G19680, AT2G32295, AT1G01440,
AT1G59660, AT1G33420, FAR1, AT2G13665, AT2G38920, AT1G57690, EMS1, TBP1, RWP1, AT1G30020, AT5G04920, AT1G30060, APRR4, AT2G07600, CYP82F1, AT3G06180, AT5G51500, AT2G18830, PGAZAT, PTR2, SDR2, AT4G10430, AT5G12000, AT2G40745, AT2G04210,
AT3G24180, AT3G53190, NP1, LSH4, AT5G01130, AT4G05310, AT3G25840, KCR2, AT2G38660, AT4G04340, AT3G48630, RABA6b, AT3G13432, AT3G03280, ZIP5, AT4G10720, AT1G61660, AT4G09930, MS2, AT1G11410, AT1G01800, CNGC3, AT5G03435, AT3G56880, ARP2,
AT5G09850, AT5G17960, AT5G35753, AT3G19250, AT1G67060, DAA1, AT3G04750, AT5G55510, AT1G53430, AT3G10720, AT5G28570, AT4G16195, AT1G06330, AT3G14380, LOB, ABCG25, AT5G64120, JAZ10, AT1G66920, 4CL5, AT5G22580, GRP3S, P4H2, AT5G10040, PP2C5,
CYP709B1, PPX2, TRM23, AT5G10890, AT2G27389, SCE1, AT1G51790, AT5G62610, TET12, AT5G13225, AT1G28840, LCR16, AT3G18940, AT1G53350, AT1G61620, AT1G27100, SLY2, AT5G13940, AT4G35750, AT5G62150, BSK9, MAKR6, AT3G17265, AT2G03810, AT3G15600,
AT4G27270, AT5G45640, AT1G51823, AT5G01210, AT1G30757, UBP21, AT1G12030, AT3G27950, AT1G55535, AT3G54740, AT2G04100, AT1G77520, ENODL18, PROPEP3, AT4G06534, AT1G24068, CYP96A4, AT4G31230, RLP9, CRK27, ELIP2, AT2G46780, GYRB2, AT3G59320, OST1,
AT4G06530, AT2G07704, AT1G01260, SNC1, AT4G04972, LAP1, NAC071, AT2G14590, AT2G37730, AT4G08360, AT1G51850, PP2-B13, WRKY23, AT3G43850, ERF5, AT2G12640, AT5G17700, AT5G37480, DMP1, CYP702A7P, AT5G12880, AT1G33590, AT2G01050, AT2G07687, RLP32,
AT5G56975, AT3G18840, HDH, PME61, AT1G62780, AT5G16280, AT5G45510, ZAT6, SEC14, MAP1B, AT5G05060, PRXCA, AT3G32387, AT3G07340, AGO4, AT4G08640, SR1, AT5G29024, CYP71A12, AT5G55560, EMB2773, AT5G54370, AT5G56452, ERO1, AT5G48800,
DMR6, ULP1A, AT5G10460, AT4G25160, ERF14, AT2G44820, WR3, AT2G33890, AT1G78190, WTF9, EMB3147, AT4G02660, PH1, AT4G36080, AT4G01245, AT1G70600, AT1G51270, SP1L3, AT1G23330, MIR166e, SUP, AT1G64190, CYP89A2, GRP2, AT2G20463,
AT3G07550, AT1G34300, AT5G21940, HO4, AT3G45935, AT1G61610, RTFL11, RHS8, AT2G03580, AT5G62720, AT3G13880, AT5G05300, AT4G32350, AT5G19050, TSBtype2, AT2G23820, VTC5, AT2G04115, AT5G44090, CYP71B21, AT2G40765, AT5G01670, AT2G40250, AT2G37540, AT1G78480,
AT2G15780, RFC3, LYK5, AT5G22050, TPK1, AT3G20760, AT4G01110, AT1G67310, AT3G52330, AT2G02795, AT5G47980, GulLO3, B120, AT3G59510, VPS37-1, BXL3, MIR779, AT2G43610, AT4G11000, AT3G11560, GATA3, LCR43, AT5G19240, XND1, AT2G37830,
AT3G12900, AT3G32023, AT4G37250, AT4G21213, AT3G43583, HS1, AT5G65170, RIN3, MYB67, AGD8, AT5G08680, FEZ, AT3G42792, PSD2, RAN1, CYP83A1, CYCD6;1, CYP82C4, WAT1, FBD1, AT4G10613, AT1G77550, AT1G23100, AT3G25233, AT3G47090,
VAT1, AT4G21903, AT1G51310, SYN2, AT3G26720, AT1G73850, CCP3, VSR7, AT5G31804, OASA2, AT3G03590, AT1G64610, AT2G29220, GA2OX5, YLS9, EXO70H1, AT5G22700, AT3G50050, TI1, AT2G04910, AtIPCS2, AT3G19055, AT4G39230, HDA9, AT5G08630,
AT2G44770, sks8, CKI1, CYP81F3, AT5G25050, AT5G25754, UGT71D1, AT4G35240, PEX11D, AT2G28080, CYP81K2, ZAC, AT3G57460, AT3G52870, AT5G02910, CLE1, MIR172c, DIN10, AT1G65710, AT5G39430, AT5G09876, OPCL1, SRD2, NUDX25, AT2G43590,
AT1G02540, AT1G11220, AT3G26934, AT3G21300, COX19-2, DGAT3, YSL3, AT3G60150, AT2G26380, ELF5A-3, AT5G37490, AT1G57700, AT5G42960, AT2G41380, AHP4, AT4G25672, AT3G05050, AT3G20085, SERPIN1, AT3G13800, AT5G37240, AT1G32120, EXPB3, PRT6, CYP81D7,
AT3G07570, AT4G34550, AT2G41920, MGP, CMT1, ENODL16, SNG1, AT5G45000, RRTF1, AT5G41835, AT4G11160, LACS3, AT5G01712, PFD3, SEC8, AT5G06360, AT4G30410, AT5G28894, WRKY3, AT1G10390, IAA7, SWEET11, AT2G39640, ATML1, AT3G63240,
HAE, AT3G07450, GATA13, AT2G30766, AT1G05650, VEL1, AT3G48650, AT5G37017, AT5G04840, AT5G52530, AT1G24733, SHR, RABG3d, AT1G50820, TMO6, NIP3;1, AT1G51970, BOU, SDG16, AT1G18360, BFT, AT5G14430, EMB2769, SULTR3;4, AT5G03370,
AT1G68680, LOX1, LRR XI-23, RLP30, CRK41, AT5G59210, AT2G45750, AT3G15710, AT1G16225, AT2G24970, AT4G17580, FAD6, TT2, AT2G05970, AT4G16530, AT1G77790, AT1G11160, AT3G57280, AT3G53100, AT3G46680, AT1G35170, ATG8G, AT3G50860, SOL1, AT3G47380,
XT2, AT1G21930, ACS5, DFL1, AT3G10195, AT3G63070, MYB84, AT4G11945, AT4G08340, ARIA, AT5G12340, AT3G04220, AT2G04925, GR-RBP5, AT4G14450, PSAT1, AT2G04860, AT1G17010, OWL1, UTR2, AT3G61310, AT5G38710, CBP60G, AT3G53490, AGL31,
AT1G75163, CPK9, AT3G31051, PRE1, AT4G22030, RTL2, AT2G43890, FLS4, AT2G41178, AT2G34990, AT5G40690, NCED9, KUP7, AT5G14140, BSMT1, AT1G80030, AT4G20770, RPN1A, MYB2, CYP78A6, WRKY41, AT1G29320, MTHFR2, AT1G48490, RBP47C,
GRF3, SYP32, AT1G10040, LOG1, AT4G01700, AT3G07510, AT3G53810, FHY1, bZIP2, DL1C, AT1G53366, EMB2766, VPS35B, AT3G30715, TEM1, AT1G59910, AT2G40260, AT1G61470, CYP708A2, PEX6, AT2G46493, AT1G13520, SERK5, AT3G49370, AT5G65490,
GEA6, AT1G78780, PDF2, UGT84B1, AT1G52120, EER4, AT1G11925, AT4G24050, AT5G51310, AT1G48745, AT4G02250, AT4G14990, TET13, AT2G32320, AT4G31310, MEB2, AT2G33910, AT5G01610, AT1G73655, SUC2, AT1G66345, AT1G18210, HAM2, APS3, AT1G31540,
AT1G05085, AT2G43620, ZWI, KEA1, AT5G58110, IDD12, AT3G28695, AT5G35560, VMA10, AT5G18210, AT5G62970, MYB99, AT3G46310, emb2746, SCL13, BGLU1, AT5G41170, TBL8, AT5G56520, AT3G49810, CER3, AT3G30213, ECA3, GSTF7, AT5G39390,
AT3G49400, AT5G57890, GLR5, AT3G23260, AT2G33793, AT2G36210, ABCB1, AT1G80520, LPPepsilon1, AT5G36010, AT1G14170, ABCG12, CYP705A12, AT1G28040, PMT5, AT1G02360, AT3G43826, AT2G01260, AT5G41660, AGD13, AT1G66250, MPK17, MPK4, AT5G13030, AT1G16640,
EIF2, AT3G32435, AT3G50850, IAR1, AT1G52800, AT1G66710, CST, AT2G22510, CYT1, VAMP725, AT5G41670, AT4G11320, COPT6, GSR2, AT1G13609, PGL1, AT1G02030, AT3G28850, AT5G55660, UVI4-LIKE, AT1G09645, AT4G00356, AT4G24780, AT5G46295, HK2,
AT2G16535, AT2G04047, OXS2, ACS9, LIG1, HMT-1, FER, AT4G32560, AT5G22400, AT5G29635, SEN1, AT3G19360, AT2G07190, SAUR9, AT3G44970, AT3G07200, CRF4, AT4G19239, HSL1, AT2G21230, EXO70B1, CRCK1, AT1G54010, AT1G76120, CYP84A4,
RLP15, AT2G11462, AT1G64330, AT1G02740, AT1G36020, AT3G50120, BPC7, CMPG1, PTF1, AT2G22610, AT3G42180, GA2OX6, AT1G58590, AT2G39580, LHT7, AT5G60150, CEF, AT3G20270, AT3G54780, ANT, HB18, AT1G29850, AT4G25670, AT2G31290, AT5G10920,
AT4G38030, RIN4, IGMT4, AT4G23610, AT5G54850, AT5G44050, AT4G18740, AT1G13680, CKX7, AT5G06370, AT3G20360, AT1G68920, AT2G23870, AT1G37036, AT5G27900, AT3G15357, LUL3, AT2G39960, AT5G34854, ANAC087, LAC10, QQT1, AT5G44990, CAX4, AT1G52110,
LCR34, U3B, AT3G61389, AT5G05350, AFP3, NRPB12, ALD1, ATRER1C1, HST, RBP31, CYP721A1, ARL, AT5G54400, RPL24A, DMT2, AT2G45670, FCLY, RALFL21, AT4G27220, AT5G45030, CYP71, AT1G54890, AT4G36700, AOP1, TRM14,
AT4G10520, AT5G17340, AT2G25420, SAP10, PSD1, GATA1, AT1G77290, FD3, AT2G13190, AT5G28830, AT4G39900, AT3G27390, AT4G27852, NAC075, AT4G13470, PEN2, AT1G27020, AT3G44610, AT2G33930, AT1G30720, AT5G20060, AT2G16210, AT5G03360, WRKY26, PR1,
AT5G18370, NF-YA8, AT4G06641, AT1G78330, SWI3C, AT3G33555, DOF1, DCP2, AT4G39780, IQD25, UVR8, AT1G03590, AT3G31425, POR, AT1G15400, AT5G05040, DGS1, ARGOS, AT3G59260, AT5G46325, RABA5d, AT5G03795, JAR1, FRK1, AT1G65500,
AT3G27540, AT2G18200, CT-BMY, AT5G61950, XPO1B, AT4G11230, AT5G14330, AT5G39090, EIL3, AT2G05410, AT1G24140, MPK11, AT5G12300, RTFL8, AT1G73875, AT2G37820, AT1G18560, DR4, AT5G54860, AT3G29034, AT2G47820, AT5G55132, MYB61, BGLU27, BSU1,
AT3G21650, GH9B16, AT4G14780, AT5G19090, AT1G14600, LDOX, AT1G33900, AT1G77280, SK32, AT1G77270, AT4G38540, AT5G66830, TPP, TEJ, AT4G18630, BOP2, AT3G33154, AT1G76780, CDSP32, AT5G11350, AT3G15310, CIPK12, AT4G18940, AAP8, NP2,
ABCI19, XLG2, AT3G15420, SEH, PLC8, CARA, AT3G18250, SRPK4, XTH2, LEA3, AT3G52535, BAG2, DEL3, AT1G70810, AT1G33607, AT5G47070, MYB51, BEE3, AT1G35780, AT5G46900, AT3G07540, AT5G57535, AT4G17590, AT1G61105, AZG2,
THH1, AT3G25680, AT4G37620, AT1G22810, HUB2, LSU4, AT2G39040, ACL5, AT3G44805, AT5G60680, CB5-A, AT1G26940, AT1G48060, ULP1D, AT1G76440, ERF104, AT4G20250, AT2G25305, AT5G48960, RNR1, AT5G10695, AT3G46850, AT3G17140, JRG21, AT1G74790,
AT5G35460, AT3G63320, AT3G62080, AT3G12040, AT3G27240, AT2G46670, AT4G23090, AT4G28170, AT3G47800, AT1G45832, AT5G56240, AT2G25355, MET18, PEN3, ABCB11, AT2G22420, AT4G04985, AT2G27660, AT1G02890, ATCRT1, AT3G56550, KT1, PSAL, AT5G36903, UCP5,
AT2G28680, NRT2:1, ERF9, AT5G55040, AT5G48560, AT2G14570, FTSH8, ACI1, AT4G31210, AT1G60890, MIR160c, AT1G69430, AT3G18620, AT3G04970, IGMT1, NUB, AT4G37180, AT1G43897, GRI, SYP73, AT5G07315, AT5G22690, AT1G13000, ABCG28, SRF2,
RID3, CPZ, AT5G22620, AT5G13950, AT4G20730, PP2-B14, AT5G59070, AT4G24160, AT5G25920, AT2G32220, AT3G49610, AT5G45590, AT4G08540, AT2G28010, AT5G11325, ARR6, TAG1, PROT1, SCD1, AT1G69900, AT1G70160, UBA 2, AT1G19810, AT4G14060, NIT2,
AT1G31850, AT3G22250, AT2G16930, AT2G30660, AT2G42480, AT3G12410, AT3G13437, IPT1, AT2G25460, AT1G50410, IRT1, AT4G39050, AT1G61400, SYP111, AT4G01860, ASL1, AT5G38270, UCC2, AT3G16280, AT3G20260, AT1G21550, AT5G51730, AT1G27580, AT3G58530, AT4G30060,
AT1G45238, CAD9, AT3G62110, PGM, AT5G55100, RABA1b, AT5G50140, AT2G45530, AT1G77200, CRK34, AT2G31018, MIR160b, IAA14, ARO3, NTT1, BGLU44, AT4G39280, AT4G01610, AT1G63740, AT3G03620, FBW2, NGA1, HDG3, BRM, AT1G43910,
LBD9, SEC, EIN2, QRT2, ATHM2, AT2G23530, SAC9, AT1G30730, ARF2, AT5G60730, At17.1, AT3G29725, PUP8, AN, ASPG1, AT2G20420, RPM1, CRK31, AT3G32047, AT5G40348, AT2G31730, AT2G02440, CYP83B1, AT2G44798, RIP4,
AT3G60940, AT4G24920, PID, NCED3, HRD, AT5G44530, AT1G32928, PRA1.G2, PRE5, AT2G15170, AT3G27400, ZW18, AT1G55980, MRH2, AT1G74640, AT3G27997, AT2G37670, AT1G65130, AT4G16040, AT2G36255, EDS5, AT5G25451, SPL1, MAMI, TPR10,
AT5G67411, AT5G38550, AT4G28890, AT1G10900, FRU, AT3G19800, AT5G49170, AT4G19930, AT3G48450, PUP15, LAC5, ORP4A, FRO5, AT4G34150, AT3G10116, EPC1, AT5G07322, AT3G58630, AT1G07710, AACT1, SURF1, AT1G34320, AT3G12915, AT3G57630, AT1G51805,
AT1G22040, AT4G03965, NAK, AT4G02370, AT1G01100, AT1G62301, AT2G46735, AT5G49780, AT4G39060, MYB43, REV, TSB1, AT5G66340, AT5G02550, AT1G71090, PLDGAMMA3, CHIA, AT1G59835, STZ, BPEp, MYB39, AT1G73530, LOX5, CAX5, AT3G13662,
AT1G35537, AT1G34440, AT1G64680, JAL31, AT1G51930, AT5G51400, AT1G70050, OVA6, AT3G17150, AT4G12090, AT5G13900, AT2G12100, AL3, AT5G40680, CRF11, AT5G52850, BARS1, RLP19, ECA2, AT4G25020, AT4G36032, UNE7, RLP46, AT4G21865, AT2G07280,
AGL79, AT4G27620, AOC3, AT5G03700, EMB2271, GSR 1, AT5G28515, AT3G45410, AT3G14910, PLP4, AT1G57840, ARF14, AT4G19570, UMAMIT24, AT5G42830, AT5G45220, MEE39, AT1G33600, RHF1A, AT1G35600, CKS1, LBD31, AT3G02100, AT5G11027, AT1G72490,
MKP1, AT5G43100, EDA39, AT1G13607, AT5G66090, AT2G40955, NOF1, AT1G22890, CYP705A1, SAMC1, DAW1, GL3, AT5G08390, AT3G52520, AT2G05540, AT5G40720, FRO2, TRM3, RR19, PP2-A13, NAC102, AT1G18382, AT1G52191, AT3G10780, RR24,
AT4G11521, GAMMA-TIP, AT1G10410, AT1G50380, AT5G22870, AT1G68470, AT3G43610, AT3G62580, AT5G19230, AT5G06480, AT4G32105, AT2G13146, OPT7, LOG3, AT1G09620, P4H5, 5PTASE13, AT5G42700, RUXF, AT3G62220, AT5G28927, AT1G42420, SKIP2, HGO, SBT5.4,
AT2G02210, AT1G75970, AT1G17330, AT1G22550, EMB3012, AT1G20490, LBD19, MKK2, KEA6, AT2G35410, AT5G11130, AT5G67140, MYB82, SBT4.12, AT1G52130, AT2G39980, AT2G32179, AT1G14710, FRO3, CGLD27, WRKY58, AT1G55270, AT2G04500, VCL1, SPA3,
AT4G06541, BAM1, VLN4, TCP20, ADF5, TTL4, AT2G27630, AT3G62840, RALFL30, MIPS3, FEY, CRK2, BGLU46, RPT2a, AT2G25450, AT5G15870, AT3G28430, CINV2, RRS1, ILR3, SPL12, CYP71B38, CHX26, ZF2, AT2G36040,
AT2G33205, AT2G25430, FBH2, UGT75B1, AT1G72530, AT5G67630, AT1G72890, G6PD6, HVA22J, SC3, CYP78A7, AT3G42803, AT3G57480, AT5G02930, AT3G50040, AT1G17860, PEPKR2, AT4G03920, AT5G55350, AT5G37072, AT4G19370, DIS2, AT5G35370, DET3, AT5G60530,
AT2G36860, AT4G15050, MET1, AT5G52410, AT1G66930, AT2G24735, AT4G02410, EXO70E1, RPS10, AT5G44565, AT4G31480, AT2G27590, AT3G21965, ATK3, AT3G45440, AT5G35810, AT1G74120, BHLH92, AT1G23205, DML2, LigB, NDB3, AAP1, AT2G02730, AT4G15563,
AT2G14878, AT3G55550, AT5G24080, AT1G26680, AT3G26747, CML43, AT4G00005, LYK4, AT1G17147, AT2G22220, iqd21, GSO1, BGLU25, AT5G35932, AT3G26610, CPK29, VAMP727, PUB12, NHO1, AT1G46192, EGY2, AT2G24750, AT3G44798, AT2G14760, AT1G76070,
OFP2, AT1G74088, SRP3, RLP18, AT1G51240, AT2G14880, ASB1, AT3G58975, ACS1, AT2G15750, AT5G59260, SPPL5, AT2G22482, AT5G12260, GBF6, AT4G13505, AT3G33030, PHT1;4, AT5G63170, AT4G24060, AT1G21738, AT3G24610, AIRP2, RFC1, AT1G74780,
AT4G16840, AT3G51360, AT2G21020, AT4G28703, UVH3, AT1G52900, AT2G20350, WAKL2, AT1G77650, AT3G04700, CYP71B30P, AT4G13500, GP ALPHA 1, PLL4, SWEET8, AT3G50010, AT1G60835, AT4G01780, AT3G24780, AT4G06632, AT1G50660, AT1G30340, AT1G26850, MT1B, ARF11,
AT1G61420, AT1G59740, AT2G20835, AT1G28327, AT3G20920, SKS6, AT5G66420, WRR4, AT2G29995, AT5G66590, AT3G26742, ATNTH1, AT1G05510, AT3G47400, AT1G63470, AT1G15190, AT4G19985, AT1G20640, AT1G65483, AT4G34420, AT5G60320, EMB2423, AT5G57000, AT1G72125, AT2G35030,
AT1G49032, AT1G36350, SD2-5, SDR3, CYP706A3, PSBQ-2, AT4G33565, AT3G04000, Cand3, AT3G46260, AT1G02660, AT1G11210, AT1G04430, PP2C52, AT3G33187, AT3G09060, AT4G21650, AT1G12070, AT3G32904, ARO4, NPY5, MYB3, GPAT1, AT3G63380, AT3G32975,
AT5G60580, CCX4, AT4G35110, AT1G68440, SAG20, AT2G14870, PLT2, NADP-ME3, AT3G62422, AT1G65490, TAP38, AT5G57480, AT3G12100, AT5G43550, FIP1[V], DRB4, AT3G44718, AT5G53740, GCS1, NTMC2T4, NRT2.6, AT3G28950, AT1G01660, AT3G27090, MAKR5,
AT1G09980, AT5G41380, RALFL31, TADA, PDLP2, AT3G07230, AT2G10330, AT3G56410, DABB1, AT1G56480, AT3G28510, SCRL9, CB5-E, AT2G30220, EXLA3, AT5G21110, AT5G40510, AT2G46535, AT3G06130, MYB86, AT3G22845, AT2G33170, AT1G55221, NAC032, EMB1303,
AT3G62650, RGP1, WAKL4, HMGB2, AT1G15890, AT5G24580, AT5G39770, NSL1, AT1G71730, AT5G45960, AT2G35910, NAC2, AT3G25210, CalS7, LSM6A, SYP112, AT3G50020, LBD15, TBL5, AT1G78460, AT3G54520, AT5G67430, AT3G19940, MIR869, AT3G10260,
OVA9, AT1G56540, SIEL, AT1G27120, AT1G44790, LNG1, NiaP, AT3G47543, AT1G20380, NIP4;2, AT3G12950, AT5G11250, ZIFL1, AT3G10250, AT5G46960, SMT2, AL7, AT2G46630, AT5G67410, AT4G26255, AT3G42970, AT3G21130, AT3G05440, MYBL2, CRLK1,
AT2G39170, AT1G34044, ORA59, WRKY51, PSRP3/1, OFP15, cPT1, LUT2, AT2G47200, AT3G24190, AT5G11970, AT5G44585, AT2G37700, PEP7, MYB1, AT4G34412, AT5G24220, AT3G57640, AT1G72060, AT1G22120, AT4G08850, AT3G17090, AT2G46940, AT1G77131, MIR396b,
AT2G06822, DREB2C, MPK2, CKX4, AT4G29260, AT1G66235, AT4G22530, MIR160a, AT4G23760, PER4, AT1G72120, AT5G24230, AT4G18660, AT5G54710, AT3G62280, AGL44, AT3G50380, AT4G15775, HB-3, LSU2, AT2G36180, AT5G59170, PUB54, AT1G61360, AT1G62370,
AT1G71870, AT5G16110, AT1G13310, AT2G41342, LTL1, GLP5, AT2G36690, GTR2, MAPKKK18, AT2G13170, AT3G47110, AT2G41760, AT2G47120, BSK2, AT3G10300, WRKY29, QRT3, APK2A, AT5G38020, HBP5, ORP3C, AT2G38890, LCR60, AT5G51380, AT1G70782,
AT3G11590, BGLU24, AT1G24530, AT2G44220, AT2G23450, PRP40A, CER9, TTA1, AT3G28770, AT4G03380, AT1G13550, AT5G23250, FKD1, AT5G28310, AT2G06760, EXPA4, ARFB1C, AT4G11300, AT4G18340, RLP16, ETP1, AT5G44375, SUS5, AT4G30150, AT3G29140,
CYP82C3, AT5G23510, AT1G64625, AT2G15840, CYP86A2, AT1G52320, AT5G33428, AT2G27320, ZFP8, AT2G32870, AGO7, LCR29, FTIP1, WOX1, AT3G47830, CYP71B6, CAM9, AT5G46950, AT1G63660, AT3G46350, AT2G18560, HPT1, mtHsc70-1, RGF8, ATAUX2-11,
KAN3, AT3G22350, AT3G05193, AT3G59310, AT5G22270, AT1G16670, AT3G25240, AT3G04854, AT1G30350, AT4G04190, PUR ALPHA-1, RPSAb, MIPS1, AT3G09050, AT3G29773, AT1G71520, AT1G27180, AT5G32925, AT1G05370, CCOAMT, AT1G34360, pEARLI4, AT1G78060, AT1G26773, CYP71B8,
AT3G60370, AT3G58720, AT4G01460, AT1G09370, EMB3131, LOV1, RR21, PRA1.B6, TET14, AT4G11200, AT1G53625, AT3G03930, AT2G31432, AT5G07150, AT3G02250, AT3G20300, EPF1, AT5G24430, SNL4, AT5G25422, CIPK21, AT1G65032, AT4G34880, TFIIS, AT2G16530,
HIT3, UCNL, ATMAP65-6, AT3G19010, RLP52, AT1G10705, NAKR2, RD22, CYP705A6, IP5PII, AT5G07580, AT1G02260, GGPS4, AT3G53950, CPC, AT1G22767, MIR397a, IDL2, AT4G06553, AT1G54450, AT3G12340, AT1G55830, AT5G41680, SNRK2.3, AT5G61560,
AT1G56460, ATN1, GLR1.3, AT4G36430, CSLA11, LZF1
